Compound: NSC 55655
Species: Homo sapiens
Database: Probes & Drugs

Targets (4):
- CASP6 (caspase 6): biochemical pActivity 5.44
- CASP7 (caspase 7): cellular pActivity 5.04
- CASP8 (caspase 8): biochemical pActivity 4.68
- CASP9 (caspase 9): biochemical pActivity 4.79
